Late-onset congenital adrenal hyperplasia
Homo sapiens, Enrichr library Rare Diseases GeneRIF ARCHS4 Predictions

Set type: genes associated with a disease
Resource: https://www.ncbi.nlm.nih.gov/gene/about-generif

Genes (200):
A1BG, A1CF, AADAC, ABCB11, ABCB4, ABCC6, ABCG5, ABCG8, ACOT12, ACOX2, ACSM2A, ACSM2B, ACSM5, ADH1A, ADH1B, ADH1C, ADH4, ADH6, AFM, AGXT, AGXT2, AKR1C4, ALB, ALDH1L1, ALDH2,
ALDH3A2, ALDH4A1, AMBP, AMDHD1, ANG, ANGPTL3, AOX1, APCS, APOA5, APOC1, APOC2, APOC3, APOC4-APOC2, APOF, APOH, ARG1, ASGR2, BAAT, BHMT2, C1R, C1S, C2, C3, C3P1, C4B,
C4BPA, C4B_2, C5, C6, C8A, C8B, C9, CES1, CFB, CFH, CFHR1, CFHR2, CFHR3, CFHR4, CFHR5, CFI, CIDEC, CP, CPB2, CPN2, CYB5A, CYP11A1, CYP11B1, CYP17A1, CYP2A6,
CYP2B6, CYP2C18, CYP2C8, CYP2C9, CYP2D6, CYP2E1, CYP4A11, CYP4A22, CYP4F2, CYP8B1, DMGDH, DPYS, ECHDC2, ECM2, EHHADH, ENTPD5, EPHX1, F11, F12, F13B, F2, F7, F9, FCN2, FGA,
FGB, FGG, FGL1, FMO3, FMO5, FTCD, G6PC1, GCKR, GHR, GJB1, GLYAT, GLYATL1, GNMT, GPAM, GPD1, GYS2, H6PD, HAO1, HAO2, HGD, HGFAC, HNF4A, HP, HPD, HPN,
HPR, HPX, HRG, HSD17B6, INHBC, ITIH1, ITIH3, ITIH4, KNG1, LPA, LYVE1, MAOB, MAT1A, MBL2, MLXIPL, MST1, MTARC2, MTND4P20, NAT2, NR1H4, NR1I2, NR5A1, OAF, ORM1, ORM2,
OTC, PAH, PC, PCK1, PLG, PLGLB2, PON1, POR, PROC, PRODH2, RARRES2, RBP4, RETSAT, RGN, RP11-400G3.5, RP4-608O15.3, RP5-966M1.6, SAA1, SAA4, SDS, SEC16B, SELENOP, SERPINA1, SERPINA10, SERPINA4,
SERPINC1, SERPINF2, SERPING1, SLC22A1, SLC22A7, SLC25A47, SLC28A1, SLC2A2, SLC38A3, SLCO1B1, STAR, SULT2A1, TAT, TDO2, TF, TMEM37, TMT1A, UGT1A1, UGT1A3, UGT1A4, UGT2B10, UGT2B4, UGT2B7, UROC1, VTN
